# ZNF436 (zinc finger protein 436)

Organism: Homo sapiens
Source: ChEA3 tissue library, fibroblast
Content: genes co-expressed with the factor in samples of this tissue

Co-expressed genes (300):
SLC1A3, TRDC, CTD-2008P7.5, POPDC1, NXPH1, FAM168A, SYNPR, POU3F2, RP1-228H13.2, CHL1, SULF2, AIMP1P1, RPS23P3, GTF2IP14, RP11-340I6.5, RP11-129H15.1, FYN, PSMC1P12, LAMA4, RP11-550I15.1, PLXNA4, RP11-420C9.1, RP11-101B14.1, EPHB3, RGS8,
RP11-405F3.2, SESN3, SCG2, ANK2, NMBR, ADORA1, CLEC18B, TGFBR3, NCAPGP2, SLC25A5P4, MCHR1, CALCOCO1, LIPG, LAMP5, RBL2, ATP5PBP5, FABP7, ASAP3, BTN3A1, OR2A1, ADGRL3, PDGFRA, GASK1B, ZCCHC24, TMTC2,
ENC1, GOLGA7B, CYBRD1, TSHZ2, C1RL, CDON, RCAN2, DHX40, ATP11B, NELL1, FAT4, GTF2IP5, TBC1D2B, PLPP3, SMARCA2, SYT11, SLIT3, PSD3, PTGFRN, PPL, ALK, ABCA6, ST8SIA5, RPS12P24, IL1R1,
SOX21, RPL35P8, ADD3, KB-67B5.12, ZBTB4, FBLN2, LRIG3, BOC, RP11-567O18.1, PDZRN3, MIA-RAB4B, ADAMTS15, C1S, DCAF8, SLC35E2B, SERPINF1, NBAS, SIK2, TMEM161BP1, SBF2, H6PD, ANGPTL2, TXNIP, LRRN4CL, FKBP9,
CFI, GAS1, GNS, ST6GALNAC6, SCARB2, FCF1P5, SPG11, SLC9A9, RABGAP1, ADAMTSL1, FBN1, PSAP, EXOC4, BLTP1, SNED1, RPS24P17, NBR1, COL3A1, TMEM119, TNXB, RP11-673D15.9, RBP1, MYO1B, PDGFRB, PAM,
MAN1A1, REV3L, THRA, SLC27A1, LMO2, SPTBN1, KCNE4, SNX13, STAT3, MPDZ, CHST11, SLC25A38P1, COL5A2, PPM1M, RGPD4, ADH1B, MTCL1, C1R, SH3PXD2B, IGSF10, TRAK1, MYO1D, FBXW4, CUL7, CCN5,
ADAMTS10, THBS2, KIAA0513, VSTM4, ZSWIM8, ECM2, RNF103-CHMP3, AKR1C3, ADD1, ZNF862, MXRA5, ARHGEF6, C1QTNF6, TRANK1, ARAP1, HECTD1, ZFYVE9, ITGAV, LAMB2, PDE4DIP, SRPX, PTGFR, RIPPLY1, LRRC32, EVC,
MEDAG, TNC, FAM20A, TANC1, SETBP1, NUMA1, ASCL1, CNOT12, RBMXL1, FAM120B, C6orf89, RP11-589F5.4, WDFY3, SNX9, ZBTB22, ATP9A, TBC1D9, PDGFD, MAP3K12, HERC1, CTD-2619J13.1, TBCEL, SNX29, ADGRA2, NFATC4,
ACAP2, ESYT2, SPTAN1, ATRN, SH3BP5, TEF, SETD7, CTSF, RALGDS, POU5F1P4, HTRA1, GPR153, VGLL3, EFR3A, HIPK3, RANBP9, GS1-164F24.1, EPHA3, WDR81, TNS2, CTDSP2, TNFRSF1A, CTNND2, HCFC2, MARK3P1,
ABCA8, JAK1, WWTR1, LYNX1, BTN3A3, PIK3R1, SUCLA2P2, SNX33, PCNX1, SEMA3C, MTURN, HAND2, SFR1P1, LRRK2, SCD5, KCNK2, DDR2, PBXIP1, CXCL12, VPS13C, PTMAP6, KLHL24, PMEPA1, CALCRL, ABR,
LSAMP, NOTCH2, PCDHGB7, ZBTB47, RECK, ARHGAP21, DPYSL3, MEGF8, HMCN1, EIF4B, RP11-77P16.1, SAMTOR, TLR4, NPY2R, GAS7, UBE2H, XPC, NTN3, NBL1, HOXB4, SH3D19, FOXO3, PCDHA2, MLLT6, DNM1,
RGS6, MTMR3, AHNAK2, HR, MARF1, NMD3P2, CELF2, PLEKHO2, CREG1, RAD23B, XG, KHNYN, KCNK9, CTSO, FAM168B, CDH11, ERAP1, TBCK, MRPL15P1, LAMC1, FKBP8, GAP43, ISLR, TRPS1, CD99L2
